ERBB/VEGFR/Akt Signaling in Breast Cancer
Homo sapiens, Enrichr library Elsevier Pathway Collection

Set type: genes taking part in a curated pathway
Resource: http://www.transgene.ru/disease-pathways/

Genes (54):
- AKT1 (AKT serine/threonine kinase 1)
- APAF1 (apoptotic peptidase activating factor 1)
- AREG (amphiregulin)
- BAD (BCL2 associated agonist of cell death)
- BAX (BCL2 associated X, apoptosis regulator)
- BCL2 (BCL2 apoptosis regulator)
- BCL2L1 (BCL2 like 1)
- CASP3 (caspase 3)
- CASP9 (caspase 9)
- CREB1 (cAMP responsive element binding protein 1)
- CTNNB1 (catenin beta 1)
- CYCS (cytochrome c, somatic)
- EGF (epidermal growth factor)
- EGFR (epidermal growth factor receptor)
- ERBB2 (erb-b2 receptor tyrosine kinase 2)
- ERBB3 (erb-b2 receptor tyrosine kinase 3)
- ERBB4 (erb-b2 receptor tyrosine kinase 4)
- FLT1 (fms related receptor tyrosine kinase 1)
- FLT4 (fms related receptor tyrosine kinase 4)
- FOS (Fos proto-oncogene, AP-1 transcription factor subunit)
- FOXO1 (forkhead box O1)
- FOXO3 (forkhead box O3)
- GRB2 (growth factor receptor bound protein 2)
- GSK3B (glycogen synthase kinase 3 beta)
- HBEGF (heparin binding EGF like growth factor)
- IRS1 (insulin receptor substrate 1)
- JAK1 (Janus kinase 1)
- JAK2 (Janus kinase 2)
- JUN (Jun proto-oncogene, AP-1 transcription factor subunit)
- KDR (kinase insert domain receptor)
- LEF1 (lymphoid enhancer binding factor 1)
- MAP2K1 (mitogen-activated protein kinase kinase 1)
- MAP2K2 (mitogen-activated protein kinase kinase 2)
- MAPK1 (mitogen-activated protein kinase 1)
- MAPK3 (mitogen-activated protein kinase 3)
- MDM2 (MDM2 proto-oncogene)
- MTOR (mechanistic target of rapamycin kinase)
- MYC (MYC proto-oncogene, bHLH transcription factor)
- NRG1 (neuregulin 1)
- PDPK1 (3-phosphoinositide dependent protein kinase 1)
- PIK3CA (phosphatidylinositol-4,5-bisphosphate 3-kinase catalytic subunit alpha)
- PRKCA (protein kinase C alpha)
- RAF1 (Raf-1 proto-oncogene, serine/threonine kinase)
- SHC1 (SHC adaptor protein 1)
- SOS1 (SOS Ras/Rac guanine nucleotide exchange factor 1)
- SRC (SRC proto-oncogene, non-receptor tyrosine kinase)
- STAT3 (signal transducer and activator of transcription 3)
- STAT5A (signal transducer and activator of transcription 5A)
- TCF7 (transcription factor 7)
- TGFA (transforming growth factor alpha)
- TP53 (tumor protein p53)
- VEGFA (vascular endothelial growth factor A)
- VEGFC (vascular endothelial growth factor C)
- VEGFD (vascular endothelial growth factor D)
